Organism: Caenorhabditis elegans
Source: Alliance of Genome Resources disease annotations
Evidence codes: IEA electronic annotation

Associated genes (1):
- algn-3 (dolichyl-P-Man:Man5GlcNAc2-PP-dolichol alpha-1,3-mannosyltransferase): implicated via orthology, IEA based on ALG3 (Hsa), ALG3 (Sce)

Disease: congenital disorder of glycosylation Id
A congenital disorder of glycosylation I that is characterized by severe neurologic involvement associated with dysmorphism and visual impairment and has material basis in homozygous or compound heterozygous mutation in the ALG3 gene on chromosome 3q27.
Identifier: DOID:0080556
Synonyms: ALG3-CONGENITAL DISORDER OF GLYCOSYLATION; ALG3-RELATED CONDITION; carbohydrate-deficient glycoprotein syndrome, type 4; CARBOHYDRATE-DEFICIENT GLYCOPROTEIN SYNDROME, TYPE IV; CDG1D; CDG Id
Parent terms: is a congenital disorder of glycosylation type I; is a autosomal recessive disease
